5'-hydroxyl dinucleotide hydrolase activity
Candida parapsilosis CDC317, Gene Ontology annotations

Catalysis of the hydrolysis of phosphodiester bonds in 5'OH-RNA according to the reaction 5'OH-NpN-RNA + H20 = 5'OH-NpN + 5'P-RNA, where NpN represents a dinucleotide.

Identifier: GO:0140432
Parent terms: is a RNA exonuclease activity
Aspect: molecular function
Evidence codes: IEA electronic annotation

Genes annotated directly (1):
- CPAR2_206930 (decapping nuclease): enables, IEA
